GO term: postsynaptic specialization, intracellular component
Species: Homo sapiens
Database: Gene Ontology annotations
Description: A network of proteins adjacent to the postsynaptic membrane. Its major components include the proteins that spatially and functionally organize neurotransmitter receptors in the adjacent membrane, such as anchoring and scaffolding molecules, signaling enzymes and cytoskeletal components.
Identifier: GO:0099091
Parent terms: is a intracellular membraneless organelle; part of postsynaptic specialization
Child terms with annotated genes: postsynaptic density, intracellular component (22)
Aspect: cellular component
Evidence codes: IEA electronic annotation; ISS sequence or structural similarity

Genes annotated directly (1):
- NSF (N-ethylmaleimide sensitive factor, vesicle fusing ATPase): is active in, ISS

Genes annotated directly: is active in, IEA (4):
- GPHN (gephyrin)
- LYN (LYN proto-oncogene, Src family tyrosine kinase)
- SIPA1L3 (signal induced proliferation associated 1 like 3)
- ZDHHC5 (zDHHC palmitoyltransferase 5)

Further genes annotated to more specific terms (22):
FYN, FABP5, GRID2IP, BAIAP2, TANC1, CTNNA2, FAM81A, SLC30A1, TNIK, USP6, IQSEC1, GRIA1, CFL1, PSD, CTNNB1, SH3GL3, PRR7, PTEN, PTK2B, CRIPT, ACTN2, DLG4
